Organism: Homo sapiens
Source: Harmonizome dataset Reactome Pathways
Set type: pathway
Association: protein-pathway associations from curated pathways
Measurement: association by literature curation

Genes (28):
ASNS ATF3 ATF4 ATF6 CCL2 CXCL8 DCP2 DDIT3 DIS3 EIF2AK3 EIF2S1 EXOSC1 EXOSC2 EXOSC3 EXOSC4 EXOSC5 EXOSC6 EXOSC7 EXOSC8 EXOSC9 HERPUD1 HSPA5 IGFBP1 KHSRP NFYA
NFYB NFYC PARN

Gene set: PERK regulates gene expression
Link: http://www.reactome.org/PathwayBrowser/#/R-HSA-381042
